Organism: Homo sapiens
Source: Harmonizome dataset DGIdb Drug Targets 2026
Set type: drug
Association: protein-drug associations by data aggregation and curation
Measurement: association by data aggregation

Genes (10):
SCN7A, SCN11A, SCN3A, SCN4A, SCN2A, SCN8A, SCN1A, SCN10A, SCN9A, SCN5A

Set: PROPARACAINE HYDROCHLORIDE
Link: https://dgidb.org/results?searchType=drug&searchTerms=PROPARACAINE HYDROCHLORIDE
